Organism: Mus musculus
Source: DIANA-TarBase v9

Targets supported by HITS-CLIP (12):
Atf4, Foxp1, Gigyf1, Klhl21, Npm1, Pip4p2, Rdh11, Rplp0, Scd2, Supt6, Syne3, Tfrc

microRNA: mmu-miR-654-5p
